GO term: regulation of protein deneddylation
Species: Drosophila melanogaster
Database: Gene Ontology annotations
Description: Any process that modulates the rate, frequency, or extent of protein deneddylation, the removal of a ubiquitin-like protein of the NEDD8 type from a protein.
Identifier: GO:0060625
Parent terms: is a regulation of protein modification by small protein conjugation or removal
Regulates: regulates protein deneddylation
Aspect: biological process
Evidence codes: IMP mutant phenotype

Genes annotated directly (1):
- CSN8 (COP9 signalosome subunit 8): involved in, IMP PMID:18298797
